Organism: Mus musculus
Source: MSigDB 2026.2.Mm, tumour phenotype ontology

Members (123):
- Plcl1 (phospholipase C-like 1)
- Gast (gastrin)
- Vhl (von Hippel-Lindau tumor suppressor)
- Egr1 (early growth response 1)
- Paqr3 (progestin and adipoQ receptor family member III)
- Mir139 (microRNA 139)
- Rhob (ras homolog family member B)
- Dusp5 (dual specificity phosphatase 5)
- Ptprt (protein tyrosine phosphatase receptor type T)
- Slc7a11 (solute carrier family 7 (cationic amino acid transporter, y+ system), member 11)
- Tnfsf10 (tumor necrosis factor (ligand) superfamily, member 10)
- Mapk8 (mitogen-activated protein kinase 8)
- Map3k8 (mitogen-activated protein kinase kinase kinase 8)
- Bub3 (BUB3 mitotic checkpoint protein)
- Mxi1 (MAX interactor 1, dimerization protein)
- Trp53inp1 (transformation related protein 53 inducible nuclear protein 1)
- Mir34a (microRNA 34a)
- Anp32b (acidic nuclear phosphoprotein 32 family member B)
- Wwox (WW domain-containing oxidoreductase)
- Ercc2 (excision repair cross-complementing rodent repair deficiency, complementation group 2)
- Dnai7 (dynein axonemal intermediate chain 7)
- Cygb (cytoglobin)
- Chfr (checkpoint with forkhead and ring finger domains)
- Cat (catalase)
- Lox (lysyl oxidase)
- Il22ra2 (interleukin 22 receptor, alpha 2)
- Hint1 (histidine triad nucleotide binding protein 1)
- Ahr (aryl-hydrocarbon receptor)
- Fpr2 (formyl peptide receptor 2)
- Cul9 (cullin 9)
- Retnlb (resistin like beta)
- Errfi1 (ERBB receptor feedback inhibitor 1)
- Hpcal1 (hippocalcin-like 1)
- Stk38 (serine/threonine kinase 38)
- Ccdc65
- Irf1 (interferon regulatory factor 1)
- Chordc1 (cysteine and histidine rich domain containing 1)
- Ifnar2 (interferon (alpha and beta) receptor 2)
- Cebpa (CCAAT/enhancer binding protein alpha)
- Aldh2 (aldehyde dehydrogenase 2, mitochondrial)
- Prkch (protein kinase C, eta)
- Ltf (lactotransferrin)
- Lpar6 (lysophosphatidic acid receptor 6)
- Bub1b (BUB1B, mitotic checkpoint serine/threonine kinase)
- Gt(ROSA)26Sor (gene trap ROSA 26, Philippe Soriano)
- Tgfbi (transforming growth factor, beta induced)
- Akr1b8 (aldo-keto reductase family 1, member B8)
- Cep57 (centrosomal protein 57)
- Trp73 (transformation related protein 73)
- Cd226 (CD226 antigen)
- Cav1 (caveolin 1, caveolae protein)
- B3gnt6 (UDP-GlcNAc:betaGal beta-1,3-N-acetylglucosaminyltransferase 6)
- Trex2 (three prime repair exonuclease 2)
- Slc25a47 (solute carrier family 25, member 47)
- Cdkn2a (cyclin dependent kinase inhibitor 2A)
- Uimc1 (ubiquitin interaction motif containing 1)
- Nlrp12 (NLR family, pyrin domain containing 12)
- Gpa33 (glycoprotein A33 transmembrane)
- Ip6k2 (inositol hexaphosphate kinase 2)
- Sf1 (splicing factor 1)
- Acot12 (acyl-CoA thioesterase 12)
- Atg4c (autophagy related 4C, cysteine peptidase)
- Ppard (peroxisome proliferator activator receptor delta)
- Klf10 (Kruppel-like transcription factor 10)
- Fam3d (FAM3 metabolism regulating signaling molecule D)
- Trpv1 (transient receptor potential cation channel, subfamily V, member 1)
- Otub2 (OTU domain, ubiquitin aldehyde binding 2)
- Ptprk (protein tyrosine phosphatase receptor type K)
- Ski (ski proto-oncogene)
- Ncoa3 (nuclear receptor coactivator 3)
- Rassf1 (Ras association (RalGDS/AF-6) domain family member 1)
- Pparg (peroxisome proliferator activated receptor gamma)
- Ranbp2 (RAN binding protein 2)
- Rae1 (ribonucleic acid export 1)
- Epha2 (Eph receptor A2)
- Flcn (folliculin)
- Uaca (uveal autoantigen with coiled-coil domains and ankyrin repeats)
- Nfe2l2 (nuclear factor, erythroid derived 2, like 2)
- Usp24 (ubiquitin specific peptidase 24)
- Nlrp6 (NLR family, pyrin domain containing 6)
- Mir203 (microRNA 203)
- Adamts18 (ADAM metallopeptidase with thrombospondin type 1 motif 18)
- Pms2 (PMS1 homolog2, mismatch repair system component)
- Habp4 (hyaluronic acid binding protein 4)
- Sbspon (somatomedin B and thrombospondin, type 1 domain containing)
- Cyld (CYLD lysine 63 deubiquitinase)
- Bcl2l14 (BCL2 like 14)
- Cdkn1a (cyclin dependent kinase inhibitor 1A)
- Cuedc2 (CUE domain containing 2)
- Xpa (xeroderma pigmentosum, complementation group A)
- Mif (macrophage migration inhibitory factor (glycosylation-inhibiting factor))
- Ceacam1 (CEA cell adhesion molecule 1)
- Bub1 (BUB1, mitotic checkpoint serine/threonine kinase)
- Trp53 (transformation related protein 53)
- Tsc1 (TSC complex subunit 1)
- Thbs2 (thrombospondin 2)
- Yap1 (yes-associated protein 1)
- Il22 (interleukin 22)
- Tgfbr2 (transforming growth factor, beta receptor II)
- Msh2 (mutS homolog 2)
- Stk11 (serine/threonine kinase 11)
- Ppargc1a (peroxisome proliferative activated receptor, gamma, coactivator 1 alpha)
- Cab39l (calcium binding protein 39-like)
- Fhip2b (FHF complex subunit HOOK interacting protein 2B)
- Ttll3 (tubulin tyrosine ligase-like family, member 3)
- Clspn (claspin)
- Ifnar1 (interferon (alpha and beta) receptor 1)
- Rnf20 (ring finger protein 20)
- Foxm1 (forkhead box M1)
- Cdkn1b (cyclin dependent kinase inhibitor 1B)
- Nit1 (nitrilase 1)
- Il12a (interleukin 12a)
- Apc (APC, WNT signaling pathway regulator)
- Folr1 (folate receptor alpha)
- Bap1 (Brca1 associated protein 1)
- Klf14 (Kruppel-like transcription factor 14)
- Spag11a (sperm associated antigen 11A)
- Ppp2r1a (protein phosphatase 2, regulatory subunit A, alpha)
- Map3k6 (mitogen-activated protein kinase kinase kinase 6)
- Chek2 (checkpoint kinase 2)
- Fhit (fragile histidine triad gene)
- Ralgapa2 (Ral GTPase activating protein, alpha subunit 2 (catalytic))
- Skil (SKI-like proto-oncogene)

Gene set: MPT_INCREASED_INCIDENCE_OF_TUMORS_BY_CHEMICAL_INDUCTION
higher than normal frequency of tumor incidence induced by one or more chemical carcinogens or mutagens
Exact source: MP:0004499
